# JPX

Organism: Homo sapiens
Source: miEAA, NPInter mature

microRNAs (14):
- hsa-miR-186-3p
- hsa-miR-199a-5p
- hsa-miR-106a-3p
- hsa-miR-362-5p
- hsa-miR-3529-5p
- hsa-miR-296-3p
- hsa-miR-155-3p
- hsa-miR-3129-5p
- hsa-miR-5195-3p
- hsa-miR-145-3p
- hsa-miR-4676-3p
- hsa-miR-379-3p
- hsa-miR-133b
- hsa-miR-199b-5p
